# sodium ion transmembrane transporter activity

Organism: Homo sapiens
Source: Harmonizome dataset GO Molecular Function Annotations 2015
Set type: molecular function

Catalysis of the transfer of sodium ions (Na+) from one side of a membrane to the other. (Gene Ontology, GO_0015081)

Genes (129):
- SLC13A3 (solute carrier family 13 member 3)
- AOC1 (amine oxidase copper containing 1)
- SLC9A2 (solute carrier family 9 member A2)
- ASIC5 (acid sensing ion channel subunit family member 5)
- SLC10A3 (solute carrier family 10 member 3)
- SCNN1D (sodium channel epithelial 1 subunit delta)
- SLC6A7 (solute carrier family 6 member 7)
- SCNN1A (sodium channel epithelial 1 subunit alpha)
- SLC13A1 (solute carrier family 13 member 1)
- SLC1A2 (solute carrier family 1 member 2)
- SLC24A1 (solute carrier family 24 member 1)
- SLC34A3 (solute carrier family 34 member 3)
- SLC23A1 (solute carrier family 23 member 1)
- SLC6A14 (solute carrier family 6 member 14)
- SLC34A2 (solute carrier family 34 member 2)
- ASIC1 (acid sensing ion channel subunit 1)
- SLC4A4 (solute carrier family 4 member 4)
- SLC6A6 (solute carrier family 6 member 6)
- SLC5A5 (solute carrier family 5 member 5)
- SLC4A5 (solute carrier family 4 member 5)
- FXYD2 (FXYD domain containing ion transport regulator 2)
- SLC4A9 (solute carrier family 4 member 9)
- SCNN1G (sodium channel epithelial 1 subunit gamma)
- PKD2L1 (polycystin 2 like 1, transient receptor potential cation channel)
- SLC1A5 (solute carrier family 1 member 5)
- SCN3A (sodium voltage-gated channel alpha subunit 3)
- SLC8A3 (solute carrier family 8 member A3)
- TRPM2 (transient receptor potential cation channel subfamily M member 2)
- SLC10A1 (solute carrier family 10 member 1)
- NALCN (sodium leak channel, non-selective)
- SCN11A (sodium voltage-gated channel alpha subunit 11)
- SLC6A16 (solute carrier family 6 member 16)
- SLC24A3 (solute carrier family 24 member 3)
- SLC20A1 (solute carrier family 20 member 1)
- SLC24A4 (solute carrier family 24 member 4)
- SLC6A19 (solute carrier family 6 member 19)
- SLC28A2 (solute carrier family 28 member 2)
- SLC13A2 (solute carrier family 13 member 2)
- ASIC2 (acid sensing ion channel subunit 2)
- SLC6A2 (solute carrier family 6 member 2)
- SLC1A4 (solute carrier family 1 member 4)
- SLC10A5 (solute carrier family 10 member 5)
- SLC9A3 (solute carrier family 9 member A3)
- SLC6A11 (solute carrier family 6 member 11)
- SLC4A10 (solute carrier family 4 member 10)
- SLC1A3 (solute carrier family 1 member 3)
- SLC3A2 (solute carrier family 3 member 2)
- SLC9A5 (solute carrier family 9 member A5)
- SLC8B1 (solute carrier family 8 member B1)
- ATP12A (ATPase H+/K+ transporting non-gastric alpha2 subunit)
- SLC17A2 (solute carrier family 17 member 2)
- SCNN1B (sodium channel epithelial 1 subunit beta)
- SLC9A9 (solute carrier family 9 member A9)
- SLC10A2 (solute carrier family 10 member 2)
- SLC9A7 (solute carrier family 9 member A7)
- SCN3B (sodium voltage-gated channel beta subunit 3)
- SCN2A (sodium voltage-gated channel alpha subunit 2)
- SLC4A7 (solute carrier family 4 member 7)
- SCN2B (sodium voltage-gated channel beta subunit 2)
- SLC9A8 (solute carrier family 9 member A8)
- SLC6A1 (solute carrier family 6 member 1)
- HCN3 (hyperpolarization activated cyclic nucleotide gated potassium channel 3)
- ATP1B3 (ATPase Na+/K+ transporting subunit beta 3)
- SLC1A7 (solute carrier family 1 member 7)
- SLC13A5 (solute carrier family 13 member 5)
- SLC17A7 (solute carrier family 17 member 7)
- ATP1B1 (ATPase Na+/K+ transporting subunit beta 1)
- HCN2 (hyperpolarization activated cyclic nucleotide gated potassium and sodium channel 2)
- SLC6A13 (solute carrier family 6 member 13)
- SLC6A18 (solute carrier family 6 member 18)
- SCN4A (sodium voltage-gated channel alpha subunit 4)
- SCN9A (sodium voltage-gated channel alpha subunit 9)
- SCN7A (sodium voltage-gated channel alpha subunit 7)
- SLC9A1 (solute carrier family 9 member A1)
- TRAPPC10 (trafficking protein particle complex subunit 10)
- ABCB11 (ATP binding cassette subfamily B member 11)
- SLC6A4 (solute carrier family 6 member 4)
- HCN1 (hyperpolarization activated cyclic nucleotide gated potassium channel 1)
- SHROOM2 (shroom family member 2)
- SLC38A1 (solute carrier family 38 member 1)
- SLC4A8 (solute carrier family 4 member 8)
- SLC32A1 (solute carrier family 32 member 1)
- SLC6A15 (solute carrier family 6 member 15)
- SLC6A9 (solute carrier family 6 member 9)
- SLC6A8 (solute carrier family 6 member 8)
- SLC1A1 (solute carrier family 1 member 1)
- PKD2 (polycystin 2, transient receptor potential cation channel)
- SLC20A2 (solute carrier family 20 member 2)
- SLC23A2 (solute carrier family 23 member 2)
- SLC8A1 (solute carrier family 8 member A1)
- ATP1A2 (ATPase Na+/K+ transporting subunit alpha 2)
- SCN10A (sodium voltage-gated channel alpha subunit 10)
- SLC10A4 (solute carrier family 10 member 4)
- SLC17A3 (solute carrier family 17 member 3)
- SCN8A (sodium voltage-gated channel alpha subunit 8)
- SLC6A20 (solute carrier family 6 member 20)
- HCN4 (hyperpolarization activated cyclic nucleotide gated potassium channel 4)
- SLC4A11 (solute carrier family 4 member 11)
- SLC28A1 (solute carrier family 28 member 1)
- SCN4B (sodium voltage-gated channel beta subunit 4)
- SLC5A6 (solute carrier family 5 member 6)
- SLC13A4 (solute carrier family 13 member 4)
- ATP1A3 (ATPase Na+/K+ transporting subunit alpha 3)
- SLC24A2 (solute carrier family 24 member 2)
- ATP1A1 (ATPase Na+/K+ transporting subunit alpha 1)
- SLC6A17 (solute carrier family 6 member 17)
- SLC28A3 (solute carrier family 28 member 3)
- SLC9A4 (solute carrier family 9 member A4)
- SCN1B (sodium voltage-gated channel beta subunit 1)
- SLC10A6 (solute carrier family 10 member 6)
- ASIC4 (acid sensing ion channel subunit family member 4)
- ASIC3 (acid sensing ion channel subunit 3)
- SLC6A3 (solute carrier family 6 member 3)
- ATP1B2 (ATPase Na+/K+ transporting subunit beta 2)
- SLC6A12 (solute carrier family 6 member 12)
- SLC5A7 (solute carrier family 5 member 7)
- SLC5A1 (solute carrier family 5 member 1)
- ATP1A4 (ATPase Na+/K+ transporting subunit alpha 4)
- SLC9A6 (solute carrier family 9 member A6)
- TRPM5 (transient receptor potential cation channel subfamily M member 5)
- SCN1A (sodium voltage-gated channel alpha subunit 1)
- ATP4A (ATPase H+/K+ transporting subunit alpha)
- SCN5A (sodium voltage-gated channel alpha subunit 5)
- SLC8A2 (solute carrier family 8 member A2)
- SLC6A5 (solute carrier family 6 member 5)
- SLC5A2 (solute carrier family 5 member 2)
- SLC17A4 (solute carrier family 17 member 4)
- SLC24A5 (solute carrier family 24 member 5)
- SLC1A6 (solute carrier family 1 member 6)

Link: http://amigo.geneontology.org/amigo/term/GO:0015081
